Piebaldism
Homo sapiens, Enrichr library Rare Diseases AutoRIF Gene Lists

Set type: genes associated with a disease
Resource: https://amp.pharm.mssm.edu/geneshot/

Genes (91):
FGFR2, MYC, MSRA, BCR, LYST, PKD2, MITF, ALPP, SPRED1, SCT, VPS11, GDNF, GH1, PKHD1, PLEKHB1, FES, RAB27A, MC1R, HPS1, GAN, KIT, EGF, TYRP1, ACACA, PTPN6,
EDN3, INS, TG, BTK, FASN, LAT, PGP, TYR, PAM, CDA, VIT, MLPH, NF1, MCC, SNAI1, UNC13D, SAG, RPE, REN, TPH1, OCA2, SACS, MFGE8, YY1, JAK3,
IKBKG, CRH, CXCL1, MSRB2, SOX10, DGAT1, SNAI2, PMEL, RET, PPARGC1A, MYO5A, VIP, MUC13, PAEP, SPRY2, PCP2, PAX3, PRLR, KDR, STXBP2, PRF1, IKBKB, EDNRB, THRSP, PDGFRA,
PICALM, CXCR1, ABO, SLC26A4, BAD, CAV2, LEP, SRC, STX11, CACNA1A, SLC45A2, FHL3, SLC6A4, MICA, TRPM1, HGF
